# peroxide

Organism: Homo sapiens
Source: Harmonizome dataset GeneRIF Biological Term Annotations
Set type: biological term
Association: gene-biological term associations from literature-supported statements describing functions of genes
Measurement: association by literature curation

Genes (101):
- RCAN1 (regulator of calcineurin 1)
- FOXO1 (forkhead box O1)
- SPP1 (secreted phosphoprotein 1)
- RNF7 (ring finger protein 7)
- CXCL8 (C-X-C motif chemokine ligand 8)
- PCNA (proliferating cell nuclear antigen)
- PRDX1 (peroxiredoxin 1)
- PRRX2 (paired related homeobox 2)
- ATG4A (autophagy related 4A cysteine peptidase)
- CSNK2A1 (casein kinase 2 alpha 1)
- DDAH1 (dimethylarginine dimethylaminohydrolase 1)
- MSRA (methionine sulfoxide reductase A)
- TERT (telomerase reverse transcriptase)
- ITGB2 (integrin subunit beta 2)
- GPX7 (glutathione peroxidase 7)
- PTEN (phosphatase and tensin homolog)
- SOD2 (superoxide dismutase 2)
- SOD1 (superoxide dismutase 1)
- PPARD (peroxisome proliferator activated receptor delta)
- SERPINE1 (serpin family E member 1)
- MSRB2 (methionine sulfoxide reductase B2)
- ATM (ATM serine/threonine kinase)
- PRDX4 (peroxiredoxin 4)
- AKT1 (AKT serine/threonine kinase 1)
- JUN (Jun proto-oncogene, AP-1 transcription factor subunit)
- BRCA1 (BRCA1 DNA repair associated)
- S100A6 (S100 calcium binding protein A6)
- NAT1 (N-acetyltransferase 1)
- IDO1 (indoleamine 2,3-dioxygenase 1)
- CDK5 (cyclin dependent kinase 5)
- CAV1 (caveolin 1)
- TNF (tumor necrosis factor)
- CTSD (cathepsin D)
- CDKN1A (cyclin dependent kinase inhibitor 1A)
- ITGAM (integrin subunit alpha M)
- ALB (albumin)
- TPO (thyroid peroxidase)
- SESN2 (sestrin 2)
- APP (amyloid beta precursor protein)
- JUNB (JunB proto-oncogene, AP-1 transcription factor subunit)
- ATP5F1B (ATP synthase F1 subunit beta)
- PRDX3 (peroxiredoxin 3)
- CAT (catalase)
- EXOC5 (exocyst complex component 5)
- CYBB (cytochrome b-245 beta chain)
- HMOX1 (heme oxygenase 1)
- PPP2CA (protein phosphatase 2 catalytic subunit alpha)
- LCK (LCK proto-oncogene, Src family tyrosine kinase)
- DGKG (diacylglycerol kinase gamma)
- NFE2L2 (NFE2 like bZIP transcription factor 2)
- FOXO4 (forkhead box O4)
- TRPV1 (transient receptor potential cation channel subfamily V member 1)
- TGFB1I1 (transforming growth factor beta 1 induced transcript 1)
- BCL2A1 (BCL2 related protein A1)
- HLA-G (major histocompatibility complex, class I, G)
- HNRNPC (heterogeneous nuclear ribonucleoprotein C)
- EGFR (epidermal growth factor receptor)
- PRKAA1 (protein kinase AMP-activated catalytic subunit alpha 1)
- PML (PML nuclear body scaffold)
- IAPP (islet amyloid polypeptide)
- BAX (BCL2 associated X, apoptosis regulator)
- IGF1R (insulin like growth factor 1 receptor)
- AHSP (alpha hemoglobin stabilizing protein)
- MAP3K7 (mitogen-activated protein kinase kinase kinase 7)
- MAP2K4 (mitogen-activated protein kinase kinase 4)
- CYCS (cytochrome c, somatic)
- GPX4 (glutathione peroxidase 4)
- PTGS2 (prostaglandin-endoperoxide synthase 2)
- PDZD2 (PDZ domain containing 2)
- PGK1 (phosphoglycerate kinase 1)
- ADAM9 (ADAM metallopeptidase domain 9)
- TP53 (tumor protein p53)
- DUOX2 (dual oxidase 2)
- MST1 (macrophage stimulating 1)
- PLAU (plasminogen activator, urokinase)
- ACHE (acetylcholinesterase (Yt blood group))
- TOP1 (DNA topoisomerase I)
- NFKB1 (nuclear factor kappa B subunit 1)
- CHN2 (chimerin 2)
- AOC3 (amine oxidase copper containing 3)
- ERO1A (endoplasmic reticulum oxidoreductase 1 alpha)
- SMPD1 (sphingomyelin phosphodiesterase 1)
- PRDX2 (peroxiredoxin 2)
- PLAT (plasminogen activator, tissue type)
- ABL1 (ABL proto-oncogene 1, non-receptor tyrosine kinase)
- PROC (protein C, inactivator of coagulation factors Va and VIIIa)
- HAMP (hepcidin antimicrobial peptide)
- IL18 (interleukin 18)
- MSH3 (mutS homolog 3)
- STAT3 (signal transducer and activator of transcription 3)
- TXNRD1 (thioredoxin reductase 1)
- DUOX1 (dual oxidase 1)
- CASP3 (caspase 3)
- NEIL3 (nei like DNA glycosylase 3)
- TXN (thioredoxin)
- ESR2 (estrogen receptor 2)
- MPO (myeloperoxidase)
- PTN (pleiotrophin)
- IGF1 (insulin like growth factor 1)
- GLO1 (glyoxalase I)
- PLAUR (plasminogen activator, urokinase receptor)
